Set: Bilateral cataracts (disorder)
Species: Homo sapiens
Database: Enrichr library DisGeNET
Set type: genes associated with a disease
Resource: https://www.disgenet.org

Genes (111):
- ABHD12 (abhydrolase domain containing 12, lysophospholipase)
- ACE (angiotensin I converting enzyme)
- ADAM9 (ADAM metallopeptidase domain 9)
- AGK (acylglycerol kinase)
- AKR1B1 (aldo-keto reductase family 1 member B)
- ALDH18A1 (aldehyde dehydrogenase 18 family member A1)
- ALDH3A1 (aldehyde dehydrogenase 3 family member A1)
- APEH (acylaminoacyl-peptide hydrolase)
- BFSP1 (beaded filament structural protein 1)
- BFSP2 (beaded filament structural protein 2)
- BLM (BLM RecQ like helicase)
- CAPN2 (calpain 2)
- CASR (calcium sensing receptor)
- CCN2 (cellular communication network factor 2)
- CDKN2A (cyclin dependent kinase inhibitor 2A)
- CFAP97 (cilia and flagella associated protein 97)
- CHMP4B (charged multivesicular body protein 4B)
- CHST1 (carbohydrate sulfotransferase 1)
- CLPB (ClpB family mitochondrial disaggregase)
- CLRN1 (clarin 1)
- COL2A1 (collagen type II alpha 1 chain)
- COL4A1 (collagen type IV alpha 1 chain)
- CPE (carboxypeptidase E)
- CRYAA (crystallin alpha A)
- CRYAB (crystallin alpha B)
- CRYBA1 (crystallin beta A1)
- CRYBA4 (crystallin beta A4)
- CRYBB2 (crystallin beta B2)
- CRYBB2P1 (crystallin beta B2 pseudogene 1)
- CRYBB3 (crystallin beta B3)
- CRYGA (crystallin gamma A)
- CRYGC (crystallin gamma C)
- CRYGD (crystallin gamma D)
- CRYGS (crystallin gamma S)
- CRYM (crystallin mu)
- CRYZ (crystallin zeta)
- DMPK (DM1 protein kinase)
- DNASE2B (deoxyribonuclease 2 beta)
- DNM2 (dynamin 2)
- EGF (epidermal growth factor)
- EGFR (epidermal growth factor receptor)
- EPHA2 (EPH receptor A2)
- ERCC1 (ERCC excision repair 1, endonuclease non-catalytic subunit)
- ERCC2 (ERCC excision repair 2, TFIIH core complex helicase subunit)
- FAR1 (fatty acyl-CoA reductase 1)
- FN1 (fibronectin 1)
- FOXE3 (forkhead box E3)
- G6PD (glucose-6-phosphate dehydrogenase)
- GABPA (GA binding protein transcription factor subunit alpha)
- GALK1 (galactokinase 1)
- GALT (galactose-1-phosphate uridylyltransferase)
- GCNT2 (glucosaminyl (N-acetyl) transferase 2 (I blood group))
- GIT2 (GIT ArfGAP 2)
- GJA3 (gap junction protein alpha 3)
- GJA8 (gap junction protein alpha 8)
- GSPT1 (G1 to S phase transition 1)
- GSTK1 (glutathione S-transferase kappa 1)
- GSTM1 (glutathione S-transferase mu 1)
- GSTO1 (glutathione S-transferase omega 1)
- HLA-B (major histocompatibility complex, class I, B)
- HPGDS (hematopoietic prostaglandin D synthase)
- HSF4 (heat shock transcription factor 4)
- HSPA4 (heat shock protein family A (Hsp70) member 4)
- IARS2 (isoleucyl-tRNA synthetase 2, mitochondrial)
- IFNG (interferon gamma)
- IFNGR1 (interferon gamma receptor 1)
- IL2RG (interleukin 2 receptor subunit gamma)
- KRT1 (keratin 1)
- LBX1 (ladybird homeobox 1)
- LOXL1 (lysyl oxidase like 1)
- LSS (lanosterol synthase)
- MAB21L2 (mab-21 like 2)
- MGST1 (microsomal glutathione S-transferase 1)
- MIP (major intrinsic protein of lens fiber)
- MIR181A2 (microRNA 181a-2)
- MSRB1 (methionine sulfoxide reductase B1)
- MYH9 (myosin heavy chain 9)
- NFE2L2 (NFE2 like bZIP transcription factor 2)
- OCRL (OCRL inositol polyphosphate-5-phosphatase)
- OPA3 (outer mitochondrial membrane lipid metabolism regulator OPA3)
- PAX5 (paired box 5)
- PCBD1 (pterin-4 alpha-carbinolamine dehydratase 1)
- PITX2 (paired like homeodomain 2)
- PITX3 (paired like homeodomain 3)
- PMVK (phosphomevalonate kinase)
- POLR3B (RNA polymerase III subunit B)
- PRDX6 (peroxiredoxin 6)
- PTGS2 (prostaglandin-endoperoxide synthase 2)
- SEC23A (SEC23 homolog A, COPII component)
- SERPINE1 (serpin family E member 1)
- SIPA1L3 (signal induced proliferation associated 1 like 3)
- SIX5 (SIX homeobox 5)
- SLC4A4 (solute carrier family 4 member 4)
- SLC7A2 (solute carrier family 7 member 2)
- SLCO6A1 (solute carrier organic anion transporter family member 6A1)
- SMN1 (survival of motor neuron 1, telomeric)
- SMN2 (survival of motor neuron 2, centromeric)
- SOD2 (superoxide dismutase 2)
- SORD (sorbitol dehydrogenase)
- STOM (stomatin)
- TBC1D20 (TBC1 domain family member 20)
- TDRD7 (tudor domain containing 7)
- TGFB1 (transforming growth factor beta 1)
- TGFB2 (transforming growth factor beta 2)
- TGFBI (transforming growth factor beta induced)
- TGM2 (transglutaminase 2)
- TRPV5 (transient receptor potential cation channel subfamily V member 5)
- UCHL1 (ubiquitin C-terminal hydrolase L1)
- VIM (vimentin)
- VSX2 (visual system homeobox 2)
- WRN (WRN RecQ like helicase)
